Gene group: Short chain dehydrogenase/reductase superfamily (SDR)
Species: Homo sapiens
Database: HGNC gene groups
Description: The short-chain dehydrogenases/reductases family (SDR) is a very large family of enzymes, most of which are known to be NAD- or NADP-dependent oxidoreductases. References: PMID:20423462, PMID:19027726.
Identifier: HGNC group 743

Members (77):
- HSD17B3 (hydroxysteroid 17-beta dehydrogenase 3)
- DHRS4L1 (dehydrogenase/reductase 4 like 1 (pseudogene))
- DHRS2 (dehydrogenase/reductase 2)
- DHRS4 (dehydrogenase/reductase 4)
- HSD17B12 (hydroxysteroid 17-beta dehydrogenase 12)
- HTATIP2 (HIV-1 Tat interactive protein 2)
- DHRS12 (dehydrogenase/reductase 12)
- DHRS7B (dehydrogenase/reductase 7B)
- TDH (L-threonine dehydrogenase (pseudogene))
- HSD3B7 (hydroxy-delta-5-steroid dehydrogenase, 3 beta- and steroid delta-isomerase 7)
- SDR16C5 (short chain dehydrogenase/reductase family 16C member 5)
- CBR3 (carbonyl reductase 3)
- HSD17B10 (hydroxysteroid 17-beta dehydrogenase 10)
- HSD17B4 (hydroxysteroid 17-beta dehydrogenase 4)
- RDH10 (retinol dehydrogenase 10)
- CBR4 (carbonyl reductase 4)
- HSD3B1 (hydroxy-delta-5-steroid dehydrogenase, 3 beta- and steroid delta-isomerase 1)
- BDH1 (3-hydroxybutyrate dehydrogenase 1)
- FAR2 (fatty acyl-CoA reductase 2)
- SDR42E2 (short chain dehydrogenase/reductase family 42E, member 2)
- GMDS (GDP-mannose 4,6-dehydratase)
- HSD17B2 (hydroxysteroid 17-beta dehydrogenase 2)
- HSD17B1 (hydroxysteroid 17-beta dehydrogenase 1)
- TGDS (TDP-glucose 4,6-dehydratase)
- DHRS9 (dehydrogenase/reductase 9)
- PECR (peroxisomal trans-2-enoyl-CoA reductase)
- SDR9C7 (short chain dehydrogenase/reductase family 9C member 7)
- GALE (UDP-galactose-4-epimerase)
- GFUS (GDP-L-fucose synthase)
- BLVRB (biliverdin reductase B)
- HSDL1 (hydroxysteroid dehydrogenase like 1)
- HSDL2 (hydroxysteroid dehydrogenase like 2)
- RDH11 (retinol dehydrogenase 11)
- WWOX (WW domain containing oxidoreductase)
- DCXR (dicarbonyl and L-xylulose reductase)
- HSD17B11 (hydroxysteroid 17-beta dehydrogenase 11)
- UXS1 (UDP-glucuronate decarboxylase 1)
- HSD11B1L (hydroxysteroid 11-beta dehydrogenase 1 like)
- DHRS7C (dehydrogenase/reductase 7C)
- HPGD (15-hydroxyprostaglandin dehydrogenase)
- RDH5 (retinol dehydrogenase 5)
- BDH2 (3-hydroxybutyrate dehydrogenase 2)
- HSD17B13 (hydroxysteroid 17-beta dehydrogenase 13)
- RDH16 (retinol dehydrogenase 16)
- KDSR (3-ketodihydrosphingosine reductase)
- SDR16C6P (short chain dehydrogenase/reductase family 16C member 6, pseudogene)
- RDH14 (retinol dehydrogenase 14)
- SDR42E1 (short chain dehydrogenase/reductase family 42E, member 1)
- RDH12 (retinol dehydrogenase 12)
- DHRS13 (dehydrogenase/reductase 13)
- NDUFA9 (NADH:ubiquinone oxidoreductase subunit A9)
- DHRS4L2 (dehydrogenase/reductase 4 like 2)
- DHRS3 (dehydrogenase/reductase 3)
- RDH8 (retinol dehydrogenase 8)
- NSDHL (NAD(P) dependent 3-beta-hydroxysteroid dehydrogenase NSDHL)
- SPR (sepiapterin reductase)
- HSD17B14 (hydroxysteroid 17-beta dehydrogenase 14)
- DECR2 (2,4-dienoyl-CoA reductase 2)
- FASN (fatty acid synthase)
- HSD17B6 (hydroxysteroid 17-beta dehydrogenase 6)
- HSD3B2 (hydroxy-delta-5-steroid dehydrogenase, 3 beta- and steroid delta-isomerase 2)
- QDPR (quinoid dihydropteridine reductase)
- HSD17B8 (hydroxysteroid 17-beta dehydrogenase 8)
- CBR1 (carbonyl reductase 1)
- RDH13 (retinol dehydrogenase 13)
- FAR1 (fatty acyl-CoA reductase 1)
- HSD11B2 (hydroxysteroid 11-beta dehydrogenase 2)
- DHRS7 (dehydrogenase/reductase 7)
- DHRS1 (dehydrogenase/reductase 1)
- HSD17B7 (hydroxysteroid 17-beta dehydrogenase 7)
- DHRSX (dehydrogenase/reductase X-linked)
- DECR1 (2,4-dienoyl-CoA reductase 1)
- DHRS11 (dehydrogenase/reductase 11)
- NMRAL1 (NmrA like redox sensor 1)
- HSD11B1 (hydroxysteroid 11-beta dehydrogenase 1)
- MAT2B (methionine adenosyltransferase 2 non-catalytic beta subunit)
- SDR39U1 (short chain dehydrogenase/reductase family 39U member 1)
